Organism: Mus musculus
Source: miEAA, NPInter mature

microRNAs (12):
- mmu-miR-1199-5p
- mmu-miR-1900
- mmu-miR-302a-3p
- mmu-miR-322-3p
- mmu-miR-425-3p
- mmu-miR-489-3p
- mmu-miR-542-3p
- mmu-miR-6240
- mmu-miR-669c-5p
- mmu-miR-718
- mmu-miR-804
- mmu-miR-878-3p

microRNA set: Fam13c
